Organism: Rattus norvegicus
Source: miEAA, miRWalk GO mature

microRNAs (3):
- rno-let-7a-5p
- rno-miR-18a-5p
- rno-miR-290

microRNA set: GO0005819 spindle
